Organism: Homo sapiens
Source: Probes & Drugs

Targets (15):
- MAPK8 (mitogen-activated protein kinase 8): inhibitor; biochemical pActivity 5.93
- NLK (nemo like kinase): inhibitor; biochemical pActivity 7.81
- GAK (cyclin G associated kinase): inhibitor; biochemical pActivity 5.91
- CSNK1D (casein kinase 1 delta): inhibitor; biochemical pActivity 8.16
- PIK3CD (phosphatidylinositol-4,5-bisphosphate 3-kinase catalytic subunit delta): inhibitor; biochemical pActivity 7.07
- PIP4K2C (phosphatidylinositol-5-phosphate 4-kinase type 2 gamma): inhibitor; biochemical pActivity 5.68
- MAPK14 (mitogen-activated protein kinase 14): inhibitor; biochemical pActivity 7.49
- CSNK1E (casein kinase 1 epsilon): inhibitor; biochemical pActivity 7.67
- MAPK11 (mitogen-activated protein kinase 11): inhibitor; biochemical pActivity 5.93
- MAPK9 (mitogen-activated protein kinase 9): inhibitor; biochemical pActivity 6.78
- RIPK2 (receptor interacting serine/threonine kinase 2): inhibitor; biochemical pActivity 6.24
- MAPKAPK2 (MAPK activated protein kinase 2): inhibitor; biochemical pActivity 7.43
- MAPK10 (mitogen-activated protein kinase 10): inhibitor; biochemical pActivity 6.9
- DDR1 (discoidin domain receptor tyrosine kinase 1): inhibitor; biochemical pActivity 5.67
- CSNK1A1 (casein kinase 1 alpha 1): inhibitor; biochemical pActivity 7.04

Compound: SB-226879
